Organism: Mus musculus
Source: Enrichr library Allen Brain Atlas
Set type: genes expressed above or below the brain average in a brain structure
Resource: http://www.brain-map.org/

Up-regulated or higher (301):
Abca9, Abhd12b, Actl9, Adamts15, Adamts19, Adarb1, Adarb2, Adgra1, Adgrf5, Afap1, Agfg1, Akap13, Aknad1, Alk, Amotl1, Angptl2, Ankrd33, Ankrd34c, Apold1, Arhgef2, Arl5c, Arsj, Avpi1, Axin2, B4galt5,
Bace2, Bcl2l13, Bcor, BOD1L1, Bok, Bpifa1, Bpifb3, C16ORF96, C1ORF174, C1ql4, C2ORF88, C4ORF51, C9ORF142, Cacna1c, Cacna1g, Cacnb2, Cacng5, Camk2d, Cavin4, Cbln4, Ccdc136, Ccdc28b, Cd44, Cd8b1, Cdkl1,
Cdyl, Cenpp, Ces5a, Chml, Chrna4, Chrnb2, Chst2, Clcnkb, Cldn22, Clmn, Cnksr3, Creg1, Ctif, Ctnnd1, Ctrc, CXORF65, Ddah1, Cit, Dhx33, Dhx35, Dipk1c, Dixdc1, Dpy19l2, Drd3, Efna4,
Elmo1, Eml1, Eml3, Entrep1, Hlf, Epha1, Epha2, Epn3, Ero1b, Extl3, F13b, F2r, F2rl2, Fabp1, Fabp4, Fam110b, Fam20c, Foxh1, Fryl, Fzd5, Gabra4, Gabrd, Galnt17, Gba2, Rgs16,
Gdf11, Gdpd5, Gfra4, Gjc1, Gkn2, Gpr12, Gpr153, Gpr4, Grid2ip, Grik1, Grm1, Gss, Gtf2ird1, Gtsf1, Hes3, Hexim1, Hrh3, Hsf2bp, Ier3, Ifitm5, Ift57, Il15ra, Il9r, Inpp5a, Insc,
Irag1, Kcna4, Kcnc2, Kcnj9, Kdm3b, KIAA1804, Kitl, Kntc1, L1cam, Nrl, Lcp2, Lef1, LHFP, Lhfpl2, Loxl3, Lrrtm1, Lrtm2, Lss, Lypd6, Gckr, Matcap1, Megf9, Mex3c, Mgst3, Mical2,
Mrpl51, Mrps28, Myh13, Myo1b, Ncapg, Necap2, Nell1, Nfam1, Nfe2l3, Nfkb1, Nherf1, Nkd1, Nr3c1, Nrip3, Nt5dc3, Ntng1, Nudt13, Nup37, Ociad2, Olr1, Opn3, Osbpl3, Osbpl5, Pabir2, Pakap,
Pcdha5, Pcdhgc3, Pdp1, Phactr2, Phactr4, Pkd1l1, Pkp2, Plcb4, Plekhg1, Plin1, Pou5f2, Ppard, Ppie, Ppp2r5d, Prc1, Prdm6, Prkcd, Prkch, Prkg2, Prss27, Prss57, Pstpip1, Ptger3, Ptpn11, Ptpn3,
Ptpn4, Pxmp4, Rab37, Rab4a, Ramp3, Rasgef1b, Rbms3, Rcsd1, Rell1, Rgs8, Rhobtb3, Rims2, Rims3, Rora, Rorb, S100a4, Samd5, Sash1, Scube2, Sdk2, Secisbp2l, Sema6a, Senp1, Senp8, Septin10,
Setd7, Sh3d19, Shank3, Shc3, Shisa6, Shisa9, Shisal1, Slc12a8, Slc22a2, Slc23a2, Slc25a37, Slc26a3, Slc29a1, Slc4a9, Slc7a13, SLCO1B3, Slitrk3, Slitrk6, Smarcd2, Snx29, Socs6, Sorbs1, Spats1, Spock3, Sptlc2,
Srgap1, St3gal4, Stag3, Stmn4, Stoml3, Surf6, Synj2, Syt7, Syt9, Sytl3, Taf1, Tafa4, Tanc1, Tbck, Tcf7l2, Tdp1, Tecta, Th, Tiam1, Tlcd4, Tmem163, Tmprss3, Tnc, Tnfrsf11a, Tnnt1,
TP63, Trim65, Trip13, Tsga13, Tsks, Tspan14, Tspan33, Ttc19, Txnrd1, Vac14, Vangl1, Vav3, Wnk2, Wnt4, Xylt2, Ybey, Ywhah, Ywhaq, Zap70, Zcchc7, Zdhhc22, Zfp423, Zfp804a, Zmat4, ZNF665,
Zswim2

Down-regulated or lower (300):
Cripto, Nynrin, Smyd3, Yif1a, Pgc, Rab3b, Crh, Boc, Slc24a4, Neurl1a, Hoxd8, Hpcal1, Stom, Spns2, Psme1, Hspb6, Tchhl1, Vat1l, Cxcl10, Pik3c2a, Apoc2, Rragb, St8sia4, Hyls1, Galnt2,
Rcl1, Aebp1, Cnr1, Uso1, Vkorc1, Psmb6, Gpr87, Klhdc8b, Sdf2l1, Utrn, Atg16l2, Cenph, Nuak1, Aldh4a1, Nfil3, Dgkb, Snx5, Slamf9, Pid1, G6pc1, Alkbh1, Ddah2, Tbl1x, Kcnip1, Loxl1,
Slc35d1, Pde3b, Col9a2, Lrrc8a, Suox, Il1rapl2, Ampd1, Chpt1, Hspb8, OR5J2, Pnpla2, Akr1b1, Sall3, Plin2, Zdhhc13, Mrgprx3-ps, Gad1, Scg3, Abhd5, Pfkfb3, Pgrmc2, Fosl1, Pdia3, Arl4a, Cox17,
Phf6, Pigv, Slc15a3, Mrpl35, C1galt1, Mdc1, Rbbp8, Lctl, Bcr, Ephx1, Dip2c, Gpr171, Dpp3, Gab2, Chchd1, Cul7, Prlhr, Nmur2, Usp25, Rpp21, Smg5, Fosl2, Pdia4, Fcrla, Slc7a1,
Hoxb1, Rnps1, Sspo, Hsd17b11, Lifr, TAS2R7, Gpr45, Fhad1, C17ORF80, Ttll3, Nagk, Ctdspl, Tfap2b, Mmp11, Terb1, Neto1, Jund, Ascc3, Pex11b, Tmem9b, Erap1, Ankrd6, Thumpd2, Adgra3, Layn,
Sned1, Pafah2, Ifit1, Masp2, Phpt1, Rnf41, Csk, Ints8, Zc3h12c, Ccdc154, Ifne, Rgs10, Rfxank, Ssbp2, Gpr85, Dgkq, Islr, Fscn2, Hspa14, Dnase2a, Xbp1, Dkkl1, Afdn, Clu, Col7a1,
Mest, Boll, A4galt, Rhoc, Zfc3h1, Onecut2, Odad3, Plcb3, Gad2, Trpc5, Tmem53, Prkx, Fxyd1, Gspt2, Chst15, Gucy2c, Ssbp3, Tspyl5, Sh3rf3, ZNF559-ZNF177, Cfi, Vps26b, Fads1, Fcer1g, PTPN20B,
Sgsm2, Ubl4a, Fancg, Kctd8, Tmco1, Niban1, Xpr1, Dcx, Mapk15, Atp6v0a4, Ctsz, Aldh16a1, Meis2, Il2rb, Dennd3, Pigf, Col6a1, Pnrc2, Zg16, Eid2b, Lman2l, Oxa1l, Rtl5, Acsm4, Katnal2,
Surf4, Spef2, Slc39a9, Bmp2k, Mlc1, Slc33a1, Antxr1, Stk32a, Tex22, Parm1, Hps4, Eddm3b, Rnf135, Wnt5a, Ccdc83, Col6a2, Sfrp1, Adra2c, Slitrk4, Awat1, Prss22, Fbxo10, Galnt1, Cdc14b, Gfap,
Srgap3, Sim1, Iqcb1, Tnip3, Cep192, Tmem69, C12ORF60, Tarm1, Etfb, Vangl2, Tada2a, Ankrd35, Itgb5, Gns, Stard3nl, Gmds, Hps1, Rfc1, Ace, N4bp1, Syne2, Prkacb, Psmd12, Acrv1, Lair1,
Peli1, C18ORF54, Ppil1, Ctss, Acp6, ZNF623, Rps19, Chrna7, Cldnd1, Galnt7, Ebpl, Sell, Fgd6, Fbn1, C6ORF165, Grem2, Nrp2, Zfp474, Lancl3, Nudt16, ADH1C, Rpl37a, Cyp24a1, Slit2, Ccrl2,
Gabra2, Pkd1l2, Ptk7, Rpap1, Zbtb7c, Pals1, Ndst3, Ube2t, Aox1, Gga2, Atp13a3, Ido1, Lrrc58, Cyb5r1, Gnpda2, Tmem207, C19ORF60, Igfbp6, Cblc, Mkrn1, Tap2, Radil, Ybx2, Rpl35, Fgf6

Gene set: intermediate stratum of ITTh
